# MP_ABNORMAL_SUBMANDIBULAR_GLAND_PHYSIOLOGY

Organism: Mus musculus
Source: MSigDB 2026.2.Mm, Mammalian Phenotype Ontology

any functional anomaly of either of the large major salivary glands situated beneath the mandible

Members (8):
Aire, Ccr7, Chrm3, Fas, Il12rb2, Six1, Traf3ip2, Trpc1

Exact source: MP:0013300
